plasma membrane lactate transport
Candida albicans SC5314, Gene Ontology annotations

The directed movement of lactate across a plasma membrane.

Identifier: GO:0035879
Synonyms: lactate plasma membrane transport
Parent terms: is a lactate transmembrane transport
Aspect: biological process
Evidence codes: IBA biological aspect of ancestor

Genes annotated directly (2):
- JEN1 (Jen1p): involved in, IBA
- JEN2 (Jen2p): involved in, IBA
